Organism: Homo sapiens
Source: miEAA, GO Annotations indirect mature

microRNAs (2):
hsa-miR-192-3p, hsa-miR-92a-3p

microRNA set: cellular response to organonitrogen compound (GO:0071417)
